Set: NCIH1573
Species: Homo sapiens
Database: Harmonizome dataset CCLE Cell Line Gene Expression Profiles
Description: disease: adenocarcinoma (lung primary) (Cell Line Ontology, CLO_0008002)
Set type: cell line
Association: gene-cell line associations by differential expression of gene across cell lines
Measurement: gene expression by microarray

High expression (330):
CNBD2, ARHGAP27P1, PHF2P1, INTS6, TMEM187, STN1, ANKRD31, TMEM218, CYP24A1, LANCL1, IFT27, DNASE1, UNC93B1, XCL1, KCNV1, LOC100506286, PER2, GZF1, TRAV23DV6, DELE1, KIAA0319, NMRAL2P, TLR6, NXT1, DDX17,
MYLK-AS1, CEACAM6, ABCC2, INS, NDE1, CST3, PCDHAC1, ARMC7, EGF, CYP11B1, LOC100507564, MTERF4, GNPTG, UBQLN3, DRC12, ADGRD1, OSGIN1, GDF9, RAB26, RAP1GAP, LRRC23, PRDM10-DT, LANCL2, VPS11, GCLC,
LOC100131347, NR2E3, G6PD, PTPN4, CTDSP1, ZNF341, TACC2, DHX32, LINC00479, CFAP418, KRT32, OR5K1, SYT17, LOC100130331, PGD, NUDT13, CENATAC, PPP2R2C, TMPRSS13, DUSP28, RAB10, PRPF40B, INSL4, SPRN, TRAF7,
ALDH3A2, ST7-OT4, LPGAT1, COG7, TBC1D8, CT62, PABPC1L, CATSPERB, GRAMD1C, LINC00485, PIGV, NRIP2, RAB27B, TMEM116, CLYBL, PLA2G10, OR3A2, HTR5A, CYP4F11, CT83, ADGRG7, GTSF1, TMEM134, TRBV10-2, FLJ37201,
FAM81B, CST8, JAKMIP3, LOC441666, SLC25A5-AS1, DHRS12, BBS4, CBR3-AS1, LOC286437, EFCAB6, NTSR2, PRKACG, UGDH, URB1-DT, LHPP, AIP, FAM110C, ALDH3A1, SEPTIN12, CASKIN1, ADGRV1, ZIC4, DRC3, SRXN1, DGKQ,
CEACAM5, CHCHD5, JHY, IQCF1, COA5, CAPN14, PTPRM, ZIC1, TAS2R40, CRIPAK, FA2H, GCNT3, LOC100505811, GARIN5B, ENOSF1, ROGDI, LRRC56, XRRA1, ST3GAL4, SLC16A5, MIR9-1HG, EID3, RBPJL, LOC100630918, EGFR,
OSGEPL1, CPS1, NR0B1, MYH13, POLL, NUDT7, ODAD1, ZNF19, ARHGAP32, CREG2, SRD5A2, LINC00593, RCCD1, CNNM4, ASB16, DRD3, TP53BP1, SAXO4, ABHD4, FBP2, NT5C2, NUBP2, ABCC3, CYP21A2, NAXD,
TLCD5, L3MBTL1, CATSPER3, PRDX1, OGFOD2, IFT46, POU2F3, METTL27, RIPK4, EML2, LMO7, MTA3, MST1R, ZNF692, ADGRF1, C22orf46P, PCP2, DSCAM-AS1, NAGPA, LOC284578, SDR9C7, RBMXL2, CCDC149, ULK1, ATP7A,
AASDH, GPX2, HORMAD1, PDXK, KLHL31, CLDN8, BLOC1S4, SEC61G, BNIPL, LOC401176, CIMIP2B, ZNF503-AS2, CPS1-IT1, CFD, CCDC184, LINC00226, NGRN, ASPDH, DPAGT1, STX19, COMT, KDM4A, ATG14, PACSIN2, ANG,
PRODH, ATXN3L, DEFA6, ALDH3B1, CABYR, LRP1B, TDP2, TMEM18, ODAD4, SYCE3, TRIM42, CLEC7A, TEX38, NLRP4, LOC388882, TMEM175, ZFY-AS1, FNDC7, IL38, DYNC1H1, LGSN, MAB21L3, TCP11L2, CASP12, RNF213,
COG4, UBAC2, ALDH3B2, MAPDA, TEP1, ZNRF4, ABCB6, MPPED1, HTR1B, MYO5C, PCGEM1, LOC644656, SCYL3, CD300LD-AS1, LIPH, CAPN8, NDUFV1, MPP3, ELOVL3, F5, TKT, LRRC55, ABCC11, ZBTB42, NOL3,
OR5AK4P, OR52A1, RHOV, CAMP, CRYBA1, LMTK2, TMEM62, EDDM3B, ST7, AGGF1, MORN5, ADAMTS9-AS2, CIB4, ELMO3, UNC45B, SGSM2, VSIG1, HEXIM2, GSTT1, CDK2AP2, SRD5A3, RAB17, MLN, OCIAD1, S100P,
PIM3, LOC100130691, TTC31, LGALS8-AS1, ARHGAP27, PATE2, VSIG4, TSPAN15, SLFNL1, UBE4A, AHI1-DT, LOC100505718, FAM219B, LRTOMT, DCPS, LTA4H, LOC340074, KHNYN, LOC339568, NTN5, RBCK1, TMEM45B, RNF207, LOC100130428, BBS1,
NME3, CPNE4, STX1A, AKR1C1, LLGL2

Low expression (267):
TMEM209, FPGS, CTDNEP1, UBE2C, TRIM35, SEPTIN7, SIGLEC17P, CTR9, AIFM3, TGFBR1, RPUSD1, HSPB9, TOLLIP, BABAM1, KRT37, THAP1, GATAD2A, ZNF746, MRPL2, RALA, TIMM23, PPP6C, SUPT5H, ZNF22-AS1, PBX2,
FKBP1A, CHCHD3, INTS15, PRKDC, CCT6A, MTRES1, TOPORS, NOSIP, SCUBE2, MRPL50, INIP, DNAJB6, ZNF507, ELAVL1, UQCC5, CKAP5, OTULIN, SNX30, DARS1, C9orf78, FAM168B, PNCK, KHSRP, CAPRIN1, INSM1,
KLHL7, FASTKD3, KIF2A, ZNF587, TAMM41, TBATA, MS4A12, C22orf42, DUSP21, COPE, H2AC15, DENND1A, ARID5A, NAP1L4, RNF8, TRMT6, EIF3M, VSTM1, ITGA8, UBE3C, HSF2, INPP5E, POLR3F, PPIA, URI1,
AP1M1, CPNE6, HERPUD2, PCYT1A, TBCC, ZP1, ZNF622, CEP89, POLR1F, HEXA, DHX57, PA2G4, MYBBP1A, RNF216, ECHDC1, MALSU1, GTF2F2, BMX, SUCLA2, TSR1, RP9, CDC5L, NKAPD1, POLR2D, PSMB7,
SPMIP10, HNRNPK, PURB, ARMC6, ZNF596, RBM28, G3BP1, USP45, MMP10, SSR1, NTMT1, TIMM29, MAP2K7, DEFB127, WDR46, RHEB, NUP42, MARCHF7, IRGQ, PSIP1, COLGALT1, SEC23IP, TP53RK, U2AF2, ADISSP,
ADAM2, CHORDC1, SELENOH, CLPTM1L, NUP62, ZNF318, PPP6R1, ZNF451, INVS, SAP130, GLMP, PDE12, TYRO3P, ARMC1, SSBP1, BRK1, SYNCRIP, PRL, ZPR1, TTF2, TRAF6, ARHGAP9, KLF6, WRNIP1, JUND,
EIF3B, ZNF473, TMEM88, NSUN2, MED27, BRD9, INTS1, SLC25A32, C19orf12, UBE2V2, MYCNOS, DIMT1, COL9A1, ALG9, LOC100505564, DIAPH3, CCT8, RAVER1, PREP, DAXX, LPCAT1, TIMM50, FAM204A, DPP9, ESF1,
LUC7L2, CHERP, USF2, CIZ1, SLC39A3, PSMC4, KIAA0087, SLC71A2, BAZ1A, EXOSC3, SFTA1P, PAK1IP1, MYH7, CDK8, MYT1L, WDR5, NOM1, ACTB, ALOX5AP, TAF3, PICALM, PCNA, CTNNA3, KIR2DS4, LSM14A,
FGD1, SOD2, ZNF275, GDI2, DPY19L2P3, IPO11, SRSF3, FUBP3, XPO5, ZNF22, HAUS6, PTPN11, RAD23B, PCMT1, EGOT, ILRUN, FBXW2, FGF4, CSPP1, VTA1, EXOC2, ZNF776, CLTA, CENPQ, DDR2,
OSTM1, TBC1D13, SNRPB2, ZNF708, GFI1B, TAF11, LYRM4, LOC100506082, SRPK1, POPDC1-AS1, SKP2, LRRFIP2, SF1, RNF38, TIE1, ACLY, SET, AMD1, GCDH, NKIRAS1, ACTG2, WARS2, CDK13, ZAR1, COPS5,
ABCF1, MMP24, DEGS1, CSNK2A1, ZBTB2, E2F3, PPP3CC, TLN1, NUP214, YKT6, PPP2R1B, LINC00347, SLC29A1, UFM1, OXSR1, ATP6V1G3, IGLV2-14
